regulation of establishment or maintenance of cell polarity (GO:0032878)
Caenorhabditis elegans, WormEnrichr library GO Biological Process AutoRIF Predicted zscore

Set type: genes predicted for the term from their co-expression with genes already linked to it

Genes (200):
miz-1, K10C3.4, osg-1, sur-2, trpp-9, lron-11, scc-3, dip-2, ama-1, snrp-200, pqn-20, ccr-4, gei-8, prp-8, pkn-1, hmr-1, nurf-1, zoo-1, cnt-2, smk-1, apc-17, gck-4, chd-3, F46H5.4, K09F5.6,
tsct-2, ppm-1.D, cls-3, egl-27, gei-4, gogo-1, sup-26, smc-3, unc-71, nlr-1, B0511.12, lin-13, zag-1, sax-3, crb-1, tbc-13, cdc-25.2, mcd-1, ztf-6, vab-15, citk-1, pqn-41, top-2, unc-70, jac-1,
apr-1, Y39G10AR.11, pop-1, sup-17, hbl-1, bltp-2, cbp-1, rig-4, swsn-7, mrck-1, cip-2A, nhl-2, madd-2, gex-2, hecd-1, mtm-3, dpy-28, aat-3, syd-2, dlg-1, fzr-1, mab-20, ubr-5, vps-50, let-418,
magi-1, F39C12.1, vab-1, baz-2, ebax-1, mig-38, unc-33, cam-1, cnk-1, tol-1, set-16, ldb-1, daf-1, B0353.1, sor-1, clec-78, chd-7, spat-3, unc-44, cpt-1, let-765, npp-3, plx-1, sma-1, mtm-5,
pqn-15, myrf-2, hmp-1, toe-4, unc-34, spc-1, ttc-17, fnip-2, mep-1, spk-1, unc-84, daf-19, grdn-1, lat-1, F12F6.1, lrp-2, pqe-1, zfp-1, M03C11.3, pis-1, cdh-4, C06B8.7, lst-6, rbc-2, tftc-1,
Y48G1C.8, cmtr-1, tln-1, cdh-3, Y75B8A.6, ddr-2, Y79H2A.3, R09E10.5, vav-1, elks-1, let-526, bet-2, F53B3.5, set-19, sma-9, unc-40, pqn-87, rin-1, efn-4, ssl-1, lin-59, tlk-1, phkb-1, mel-11, ptp-3,
sdc-3, sop-2, srgp-1, trr-1, ten-1, sax-7, Y50D7A.8, tres-1, emb-5, src-1, pqn-59, rbr-2, noca-1, T09B4.5, afd-1, let-711, hmp-2, set-26, xpo-1, snx-27, hrpr-1, igcm-3, maco-1, din-1, lin-36,
plx-2, attf-3, pqn-65, R04E5.8, unc-26, sam-10, ceh-44, csk-1, syg-2, dpy-27, wnk-1, tmem-131, rga-9, dpy-21, tam-1, jmjd-2, nhr-20, dpy-22, syg-1, pat-3, mbk-2, M01B12.4, bris-1, coh-1, sup-37
